# autosomal recessive cutis laxa type IIA

Organism: Xenopus tropicalis
Source: Alliance of Genome Resources disease annotations
Evidence codes: IEA electronic annotation

An autosomal recessive cutis laxa type II classic type that has material basis in homozygous or compound heterozygous mutations in the ATP6V0A2 gene on chromosome 12q24.

Associated genes (1):
- atp6v0a2 (ATPase H+ transporting V0 subunit a2): implicated via orthology, IEA based on ATP6V0A2 (Hsa)

Identifier: DOID:0070134
Synonyms: ARCL2; ARCL2A; cutis laxa, Debre type; Cutis Laxa With Bone Dystrophy; CUTIS LAXA WITH CONGENITAL DISORDER OF GLYCOSYLATION; Cutis Laxa With Growth And Developmental Delay
Parent terms: is a autosomal recessive cutis laxa type II classic type
